GO term: negative regulation of axonogenesis
Species: Rattus norvegicus
Database: Gene Ontology annotations
Description: Any process that stops, prevents, or reduces the frequency, rate or extent of axonogenesis.
Identifier: GO:0050771
Synonyms: down regulation of axonogenesis; down-regulation of axonogenesis; downregulation of axonogenesis
Parent terms: is a negative regulation of neuron projection development; is a negative regulation of neurogenesis; is a regulation of axonogenesis
Regulates: negatively regulates axonogenesis
Child terms with annotated genes: negative regulation of axon extension (37); negative regulation of collateral sprouting (11)
Aspect: biological process
Evidence codes: IDA direct assay; IEA electronic annotation; IMP mutant phenotype; ISO sequence orthology; ISS sequence or structural similarity; TAS traceable author statement

Genes annotated directly (11):
- Efnb3 (ephrin B3): involved in, ISO
- Gdi1 (GDP dissociation inhibitor 1): involved in, IDA PMID:21856246
- Lrp4 (LDL receptor related protein 4): involved in, ISS; IEA; ISO
- Mbp (myelin basic protein): involved in, IMP PMID:12210134
- Pten (phosphatase and tensin homolog): involved in, ISO
- Rtn4 (reticulon 4): involved in, IDA PMID:10667796; IMP PMID:18973596
- Rtn4r (reticulon 4 receptor): involved in, TAS PMID:12037567
- Rufy3 (RUN and FYVE domain containing 3): involved in, IDA PMID:17439943
- Thy1 (Thy-1 cell surface antigen): involved in, IDA PMID:15547945
- Trak2 (trafficking kinesin protein 2): involved in, IMP PMID:23395375
- Tsc2 (TSC complex subunit 2): involved in, IMP PMID:18794346

Genes annotated directly: acts upstream of or within, ISO (5):
- Dab1 (DAB adaptor protein 1)
- Syngap1 (synaptic Ras GTPase activating protein 1)
- Ephb2 (Eph receptor B2)
- Ptk2 (protein tyrosine kinase 2)
- Psen1 (presenilin 1)

Further genes annotated to more specific terms (44):
Actr3 Arhgap4 Bcl11a Ccr5 Cdh1 Cdk5 Cdkl3 Cit Dip2b Draxin Epha7 Fgf13 Fstl4 Hdac6 Ifrd1 Kiaa0319 Mag Map2 Mt3 Nrp1 Ntn1 Plxna3 Ptprs Rgma Rnf6
Ryk Sema3a Sema3f Sema3g Sema4f Sema5a Sema6c Sema6d Slit1 Slit2 Spart Spp1 Tnr Trim46 Ulk1 Ulk2 Wnt3 Wnt3a Wnt5a
